# 16766679

Organism: Rattus norvegicus
Source: miEAA, miRBase Pubmed precursor

microRNAs (107):
- rno-let-7a-1
- rno-let-7a-2
- rno-let-7b
- rno-let-7c-1
- rno-let-7c-2
- rno-let-7d
- rno-let-7e
- rno-let-7f-1
- rno-let-7f-2
- rno-let-7i
- rno-mir-101a
- rno-mir-101b
- rno-mir-103-1
- rno-mir-103-2
- rno-mir-106b
- rno-mir-10a
- rno-mir-10b
- rno-mir-125a
- rno-mir-125b-1
- rno-mir-125b-2
- rno-mir-126a
- rno-mir-130a
- rno-mir-130b
- rno-mir-139
- rno-mir-140
- rno-mir-142
- rno-mir-143
- rno-mir-145
- rno-mir-146a
- rno-mir-150
- rno-mir-151
- rno-mir-15b
- rno-mir-16
- rno-mir-183
- rno-mir-185
- rno-mir-186
- rno-mir-191a
- rno-mir-192
- rno-mir-193a
- rno-mir-194-1
- rno-mir-194-2
- rno-mir-195
- rno-mir-196a
- rno-mir-199a
- rno-mir-19b-1
- rno-mir-19b-2
- rno-mir-200a
- rno-mir-200b
- rno-mir-203a
- rno-mir-206
- rno-mir-20a
- rno-mir-21
- rno-mir-210
- rno-mir-214
- rno-mir-218a-1
- rno-mir-218a-2
- rno-mir-22
- rno-mir-223
- rno-mir-23a
- rno-mir-23b
- rno-mir-24-1
- rno-mir-24-2
- rno-mir-25
- rno-mir-26a
- rno-mir-26b
- rno-mir-27a
- rno-mir-27b
- rno-mir-28
- rno-mir-29a
- rno-mir-29b-1
- rno-mir-29b-2
- rno-mir-29b-3
- rno-mir-29c-1
- rno-mir-29c-2
- rno-mir-301a
- rno-mir-30a
- rno-mir-30b
- rno-mir-30c-1
- rno-mir-30c-2
- rno-mir-30d
- rno-mir-30e
- rno-mir-32
- rno-mir-322-1
- rno-mir-322-2
- rno-mir-324
- rno-mir-33
- rno-mir-338
- rno-mir-342
- rno-mir-345
- rno-mir-351-1
- rno-mir-351-2
- rno-mir-374
- rno-mir-378a
- rno-mir-382
- rno-mir-429
- rno-mir-451
- rno-mir-497
- rno-mir-499
- rno-mir-505
- rno-mir-664-1
- rno-mir-664-2
- rno-mir-92a-1
- rno-mir-92a-2
- rno-mir-96
- rno-mir-98
- rno-mir-99a
- rno-mir-99b
